# Doxycycline

Organism: Homo sapiens
Source: Harmonizome dataset HMDB Metabolites of Enzymes
Set type: metabolite
Association: protein-metabolite associations by manual literature curation
Measurement: association by literature curation

Tetracycline in which the 5beta-hydrogen is replaced by a hydroxy group, while the 6alpha-hydroxy group is replaced by hydrogen. A semi-synthetic tetracycline antibiotic, it is used to inhibit bacterial protein synthesis and treat non-gonococcal urethritis and cervicitis, exacerbations of bronchitis in patients with chronic obstructive pulmonary disease (COPD), and adult periodontitis. (Chemical Entities of Biological Interest Ontology, CHEBI_50845)

Genes (3):
CYP3A4, SLC22A11, SLC22A6

Link: http://www.hmdb.ca/metabolites/HMDB14399
